Organism: Homo sapiens
Source: Harmonizome dataset GO Cellular Component Annotations 2015
Set type: cellular component

Genes (43):
- A4GALT (alpha 1,4-galactosyltransferase (P1PK blood group))
- ACER2 (alkaline ceramidase 2)
- ACER3 (alkaline ceramidase 3)
- B3GNT1
- B4GALNT1 (beta-1,4-N-acetyl-galactosaminyltransferase 1)
- B4GALNT2 (beta-1,4-N-acetyl-galactosaminyltransferase 2 (SID blood group))
- BET1L (Bet1 golgi vesicular membrane trafficking protein like)
- CHST12 (carbohydrate sulfotransferase 12)
- CSGALNACT1 (chondroitin sulfate N-acetylgalactosaminyltransferase 1)
- CSGALNACT2 (chondroitin sulfate N-acetylgalactosaminyltransferase 2)
- ENTPD4 (ectonucleoside triphosphate diphosphohydrolase 4)
- GALNT2 (polypeptide N-acetylgalactosaminyltransferase 2)
- GFY (golgi associated olfactory signaling regulator)
- LARGE1 (LARGE xylosyl- and glucuronyltransferase 1)
- LFNG (LFNG O-fucosylpeptide 3-beta-N-acetylglucosaminyltransferase)
- MAN1C1 (mannosidase alpha class 1C member 1)
- MFNG (MFNG O-fucosylpeptide 3-beta-N-acetylglucosaminyltransferase)
- PCSK7 (proprotein convertase subtilisin/kexin type 7)
- QSOX1 (quiescin sulfhydryl oxidase 1)
- RER1 (retention in endoplasmic reticulum sorting receptor 1)
- RFNG (RFNG O-fucosylpeptide 3-beta-N-acetylglucosaminyltransferase)
- SGMS1 (sphingomyelin synthase 1)
- SGMS2 (sphingomyelin synthase 2)
- SLC39A13 (solute carrier family 39 member 13)
- ST3GAL1 (ST3 beta-galactoside alpha-2,3-sialyltransferase 1)
- ST3GAL2 (ST3 beta-galactoside alpha-2,3-sialyltransferase 2)
- ST3GAL3 (ST3 beta-galactoside alpha-2,3-sialyltransferase 3)
- ST3GAL4 (ST3 beta-galactoside alpha-2,3-sialyltransferase 4)
- ST3GAL5 (ST3 beta-galactoside alpha-2,3-sialyltransferase 5)
- ST3GAL6 (ST3 beta-galactoside alpha-2,3-sialyltransferase 6)
- ST6GAL1 (ST6 beta-galactoside alpha-2,6-sialyltransferase 1)
- ST6GALNAC2 (ST6 N-acetylgalactosaminide alpha-2,6-sialyltransferase 2)
- ST8SIA1 (ST8 alpha-N-acetyl-neuraminide alpha-2,8-sialyltransferase 1)
- ST8SIA2 (ST8 alpha-N-acetyl-neuraminide alpha-2,8-sialyltransferase 2)
- ST8SIA3 (ST8 alpha-N-acetyl-neuraminide alpha-2,8-sialyltransferase 3)
- ST8SIA4 (ST8 alpha-N-acetyl-neuraminide alpha-2,8-sialyltransferase 4)
- ST8SIA5 (ST8 alpha-N-acetyl-neuraminide alpha-2,8-sialyltransferase 5)
- ST8SIA6 (ST8 alpha-N-acetyl-neuraminide alpha-2,8-sialyltransferase 6)
- STEAP2 (STEAP2 metalloreductase)
- SYS1 (SYS1 golgi trafficking protein)
- TBC1D20 (TBC1 domain family member 20)
- TEX261 (testis expressed 261)
- UBIAD1 (UbiA prenyltransferase domain containing 1)

Set: integral component of golgi membrane
The component of the Golgi membrane consisting of gene products and protein complexes that have some part that penetrates at least one leaflet of the membrane bilayer. This component includes gene products that are buried in the bilayer with no exposure outside the bilayer. (Gene Ontology, GO_0030173)
Link: http://amigo.geneontology.org/amigo/term/GO:0030173
